Organism: Schizosaccharomyces pombe
Source: PomBase single-locus phenotype annotations

Genes whose perturbation gives this phenotype (2):
- dna2 (DNA replication endonuclease-helicase Dna2): dna2-S219A (amino_acid_mutation, Not assayed or wild type, Chromatin immunoprecipitation experiment) PMID:22682245; dna2-L1097S (amino_acid_mutation, Not assayed or wild type, Western blot assay) PMID:22682245
- cds1 (replication checkpoint kinase cds1): cds1delta (deletion, Chromatin immunoprecipitation experiment) PMID:22682245; cds1delta (deletion, Western blot assay) PMID:22682245

Phenotype: normal protein localization to chromatin at replication forks during cellular response to hydroxyurea
A cell phenotype observed in the vegetative growth phase of the life cycle in which the localization of a protein to chromatin at replication forks is normal (i.e. indistinguishable from wild type) during a cellular response to hydroxyurea.
Identifier: FYPO:0003069
Synonyms: normal protein localisation to chromatin at replication forks during cellular response to hydroxyurea; normal protein localization to chromatin at nuclear replication forks during cellular response to hydroxyurea; normal protein localization to chromatin at replication forks during cellular response to HU; normal protein localization to chromatin at replication forks during cellular response to hydroxyurea during vegetative growth
Parent terms: is a normal protein localization to chromatin during vegetative growth
